# tube closure

Organism: Homo sapiens
Source: Harmonizome dataset GO Biological Process Annotations 2015
Set type: biological process

Creation of the central hole of a tube in an anatomical structure by sealing the edges of an epithelial fold. (Gene Ontology, GO_0060606)

Genes (77):
- ADM (adrenomedullin)
- ALX1 (ALX homeobox 1)
- APAF1 (apoptotic peptidase activating factor 1)
- ARHGAP35 (Rho GTPase activating protein 35)
- ARID1A (AT-rich interaction domain 1A)
- BBS4 (Bardet-Biedl syndrome 4)
- BCL10 (BCL10 immune signaling adaptor)
- BMP4 (bone morphogenetic protein 4)
- CECR2 (CECR2 histone acetyl-lysine reader)
- CELSR1 (cadherin EGF LAG seven-pass G-type receptor 1)
- COBL (cordon-bleu WH2 repeat protein)
- DEAF1 (DEAF1 transcription factor)
- DLC1 (DLC1 Rho GTPase activating protein)
- DVL2 (dishevelled segment polarity protein 2)
- ENAH (ENAH actin regulator)
- FGF10 (fibroblast growth factor 10)
- FUZ (fuzzy planar cell polarity protein)
- FZD3 (frizzled class receptor 3)
- FZD6 (frizzled class receptor 6)
- GLMN (glomulin)
- GRHL2 (grainyhead like transcription factor 2)
- GRHL3 (grainyhead like transcription factor 3)
- HECTD1 (HECT domain E3 ubiquitin protein ligase 1)
- IFT122 (intraflagellar transport 122)
- IFT172 (intraflagellar transport 172)
- IFT57 (intraflagellar transport 57)
- KAT2A (lysine acetyltransferase 2A)
- KDM6A (lysine demethylase 6A)
- KIF20B (kinesin family member 20B)
- LHX2 (LIM homeobox 2)
- LIAS (lipoic acid synthetase)
- LMO4 (LIM domain only 4)
- LRP6 (LDL receptor related protein 6)
- MED12 (mediator complex subunit 12)
- NCKAP1 (NCK associated protein 1)
- NOG (noggin)
- OPA1 (OPA1 mitochondrial dynamin like GTPase)
- PAX2 (paired box 2)
- PAX3 (paired box 3)
- PFN1 (profilin 1)
- PHACTR4 (phosphatase and actin regulator 4)
- PLXNB2 (plexin B2)
- PRICKLE1 (prickle planar cell polarity protein 1)
- PRKACA (protein kinase cAMP-activated catalytic subunit alpha)
- PRKACB (protein kinase cAMP-activated catalytic subunit beta)
- PTCH1 (patched 1)
- PTK7 (protein tyrosine kinase 7 (inactive))
- RARA (retinoic acid receptor alpha)
- RARG (retinoic acid receptor gamma)
- ROCK2 (Rho associated coiled-coil containing protein kinase 2)
- SALL1 (spalt like transcription factor 1)
- SALL4 (spalt like transcription factor 4)
- SCRIB (scribble planar cell polarity protein)
- SEC24B (SEC24 homolog B, COPII component)
- SEMA4C (semaphorin 4C)
- SETD2 (SET domain containing 2, histone lysine methyltransferase)
- SFRP1 (secreted frizzled related protein 1)
- SFRP2 (secreted frizzled related protein 2)
- SHROOM3 (shroom family member 3)
- SKI (SKI proto-oncogene)
- STIL (STIL centriolar assembly protein)
- SUFU (SUFU negative regulator of hedgehog signaling)
- TBXT (T-box transcription factor T)
- TEAD2 (TEA domain transcription factor 2)
- TGIF1 (TGFB induced factor homeobox 1)
- TRAF6 (TNF receptor associated factor 6)
- TRIM71 (tripartite motif containing 71)
- TSC1 (TSC complex subunit 1)
- TSC2 (TSC complex subunit 2)
- TULP3 (TUB like protein 3)
- TWIST1 (twist family bHLH transcription factor 1)
- VANGL2 (VANGL planar cell polarity protein 2)
- VASP (vasodilator stimulated phosphoprotein)
- WNT5A (Wnt family member 5A)
- ZEB2 (zinc finger E-box binding homeobox 2)
- ZIC2 (Zic family zinc finger 2)
- ZIC5 (Zic family zinc finger 5)

Link: http://amigo.geneontology.org/amigo/term/GO:0060606
